# substance P receptor activity

Organism: Bos taurus
Source: Gene Ontology annotations
Aspect: molecular function
Evidence codes: IBA biological aspect of ancestor

Combining with substance P, the peptide Arg-Pro-Lys-Pro-Gln-Gln-Phe-Phe-Gly-Leu-Met, to initiate a change in cell activity.

Genes annotated directly (1):
- TACR1 (tachykinin receptor 1): enables, IBA

Identifier: GO:0016496
Parent terms: is a tachykinin receptor activity
